# hsa-miR-433

Organism: Homo sapiens
Source: miRecords validated targets

Validated targets (2):
- FGF20 (fibroblast growth factor 20): PMID 18252210
- HDAC6 (histone deacetylase 6): PMID 20181727
